ribonucleoside triphosphate phosphatase activity
Sus scrofa, Gene Ontology annotations

Catalysis of the reaction: a ribonucleoside triphosphate + H2O = a ribonucleoside diphosphate + H+ + phosphate.

Identifier: GO:0017111
Synonyms: NTPase activity
Parent terms: is a pyrophosphatase activity
Child terms with annotated genes: GTPase activity (316); ATP hydrolysis activity (295); CTPase activity (5); ITPase activity (1)
Aspect: molecular function
Further genes annotated only to more specific terms: 598
Evidence codes: IBA biological aspect of ancestor; IDA direct assay; IEA electronic annotation; ISS sequence or structural similarity

Genes annotated directly (6):
- ENTPD7 (ectonucleoside triphosphate diphosphohydrolase 7): enables, IEA; IBA
- ENTPD1 (ectonucleoside triphosphate diphosphohydrolase 1): enables, IDA PMID:10866813; IDA PMID:8996251; IBA; IEA; 1 more
- ENTPD3 (ectonucleoside triphosphate diphosphohydrolase 3): enables, IBA; IEA
- ENTPD8 (ectonucleoside triphosphate diphosphohydrolase 8): enables, IBA
- ENTPD4 (ectonucleoside triphosphate diphosphohydrolase 4): enables, IEA; IBA
- ENTPD2 (ectonucleoside triphosphate diphosphohydrolase 2): enables, IBA; IEA

Genes annotated directly: enables, IEA (8):
DDX3X, RAB17, DDX20, SMPDL3A, RHOT2, RHOT1, ABCE1, NTPCR
